Gene set: inner SZ in primary visual cortex
Species: Homo sapiens
Database: Harmonizome dataset Allen Brain Atlas Prenatal Human Brain Tissue Gene Expression Profiles
Set type: tissue
Association: gene-tissue associations by differential expression of gene across tissues
Measurement: gene expression by microarray

High expression (1638):
ZNF582, SAAL1, TOPBP1, PDCL3P4, HAUS1, RBBP7, LYSET, ANKRD10, GPN3, HMGB1P16, MPLKIP, UBE2D3, CEACAM1, ZNF266, CNOT7, CBR4, FRG1BP, PRPF18, FCRL5, ZNF230, MIR17HG, NFYB, SIGLEC12, ZNF578, SLF2,
ZNF420, SAT1, RPL39L, ZNF670, ICE1, MSANTD4, MITD1, RAD1, ZNF701, LOC100289060, BMPR1A, ZNF525, EXOSC3, HMGB1P1, SENP2, ZNF28, PIGF, USP1, SOCS6, SNRPE, PECR, APIP, LOC646517, CD99P1, UNC50,
CIAO2A, CYB5R4, ZNF189, MRPL42, MMADHC, APAF1, SMC3, ZBTB7C, ADNP2, SKA2, ZNF137P, CDKN1B, THAP12, CETN3, BCL2L13, HELLS, NPM1P39, PRKACA, ST13, KLHL30, RPF1, PGAP1, MSL2, ZNF486, RCOR3,
ZNF625, EIF3E, ST13P1, STAT1, NAE1, HNRNPCL1, CRIPT, ORC6, TPT1P13, TAF1A, SUMO4, HSD17B11, ZNRF4, CEP70, NPM1, TFAMP1, LCOR, KCTD6, MLLT10, EBLN2, LTBP3, CCDC88C, GOLGA8A, ZNF451, WTAP,
JKAMP, EIF3M, FBXL3, HNRNPDL, ARPP19, ARID4B, IER3IP1, CHD1, SS18, KIAA1586, BLOC1S5, LIMD1, ABCB4, ZNF181, ATG4C, TVP23C, CIPC, YIPF6, CNOT8, PALB2, ZNF253, HMGB1, KLHL7, DMRTA1, ZNF273,
KIN, WFDC10A, HBP1, ZSCAN30, BAZ1A, KRTAP10-5, RMND1, HAUS3, TANK, OSTCP2, RFWD3, SNRPEP4, FUNDC2, PCMTD1, KRCC1, FEM1C, ZNF93, SRP9, ADAMTS17, ABCB7, KDM7A, STAG1, CAND1, RPS6KB1, NUDT21,
ZNF195, ARID2, MAGOHB, ZCCHC4, MIB1, TLK2, TTC14, THUMPD1, FIRRM, C4orf46, LOC389831, ACTL6A, LOC100288788, CCDC138, CPSF6, ZNF674, GMCL2, RSL24D1P11, OSTC, PLS1, PPIL3, RALGAPA2, TATDN1, SCAF8, ZNF619,
LSM5, ZNF404, WSB1, ESD, TMEM128, ZNF559, SINHCAF, ZNF83, NSUN3, GON7, TFB2M, KBTBD2, ERI1, ACTR6, ASAH2, GARIN1A, RFC4, ATPSCKMT, PTPN12, QSER1, MED20, UTP18, TICAM2, SUMO2, C3orf38,
LRRC58, RFESD, VSTM5, SAXO6, HINT3, FIGNL1, SNX5, ZNF222, CLTRN, ZNF620, LOC256374, SLAMF1, ADH5, ZNF26, MINPP1, HMGN4, CCNB1IP1, GOLGA7, LARS2, HMGA2, ZNF443, MRPL51, RNFT1, KRTAP25-1, H1-1,
SMIM15, ZNF695, SUMO1P1, LOC100130987, SYF2, SASS6, RICTOR, NUS1, ZNF334, ATF7, TLR10, EAPP, SUZ12, LOC653653, THAP6, GLIDR, CHD9, CEP57L1, MTF2, PAIP1, SIT1, SLC25A24, RIF1, TSNAX, NAALADL2,
XRCC5, TPT1P8, GCG, GNAI3, EREG, RAN, USP8, PRKDC, H2BC11, TP53INP1, TP53RK, TRMT11, PSMA2, HMGN3, DEPDC7, HYMAI, DPM1, PHIP, FBXL20, ABCA11P, MUL1, PRKY, GIN1, SLC35D1, MAD2L1,
USP3, G6PC1, OARD1, ZNF530, GNPDA2, C9orf153, GIP, CEP44, TIMM8A, CLK1, LRR1, CKS1B, RPS4Y1, UBA2, DPY19L1, ACSM6, PRPF39, ZBTB33, ZWINT, RSL24D1, TP53BP2, ZNF333, HJURP, MRPS14, GORAB,
PAIP2, TMEM87B, SLC33A1, GSAP, LRP8, ZRANB1, MAT2B, SOCS4, PSMA4, MORC3, LRRC31, FAM221A, ZCCHC9, CASS4, TMPRSS4, POLE2, TMEM14EP, CREB1, NONO, COPA, C20orf181, ZNF345, CNEP1R1, DDX18, XPNPEP3,
GNG10, ATP6V1G3, LOC440181, NDC1, CEP135, CCNL1, CCDC121, ZNF491, STAM, DDX55, PDSS1, ABCB10, RBMX2, CCNG2, METTL23, DENND4C, MRPS30, ACP1, HMGB3P1, RAMAC, DTWD1, RCN2, CLEC2D, SH2D6, SCYL3,
NUP54, ECT2, GMFB, ZNF136, TRIM43, EPB41L4A-AS2, SUMO1, PWWP2A, SPTY2D1, CCNT2, RFC3, PCMTD2, ZNF224, SLK, NSMCE2, MYBL1, POLR2M, CDIN1, TSN, ZNF700, CLNS1A, HNRNPH1, CHM, ZNF267, GTF2H2B,
ITGB3BP, SNORD22, BUB1, POLR2H, CDV3, NMD3, SMN2, BCAS2, ST13P2, PPM1A, PAXBP1, ZNF442, DNAJC9, PRR14L, PPP1CC, DNAJA1, PPP1R17, ZNF812P, NSMCE4A, LOC100130171, IMMP2L, VBP1, RPS27L, USO1, ASF1A,
NUP58, KRABD5, SSBP1, H2BC21, IGFBPL1, YOD1, KCTD9P6, CEP350, TFAM, KBTBD7, ZBED8L, NCAPG2, ARK2N, ZNF845, AK3, DOCK11, ZDHHC15, ZNF232, SRSF7, INSIG2, ZFX, ACADM, DMRTB1, NEMP1, H4C1,
MIS18BP1, NKAIN3, ST13P18, RNASEH2B, TMEM14B, UBR7, PPM1D, METTL18, ST13P4, BFAR, MS4A3, CENPI, PLAGL1, CENPC, DDX10, HAPSTR1, CENPU, HAT1, YIPF4, IARS2, MSH6, HNRNPA1P60, MIS12, LAMTOR3, CPN2,
RPRD2, OR52R1, HNRNPA1L2, TRIM59, TTC32, NAP1L1, NPAT, ZNF799, TDP2, CTPS2, AIDA, ZRANB2, ERCC6L2, LIN52, BET1, GLYATL2, ARL6IP6, AASDH, GABPA, C4orf33, RND3, BAZ2B, CUL4A, SRSF1, THAP9,
LOC401777, CBR3, BIRC2, CACUL1, H4C2, CC2D2A, TMED2, OR2A20P, ZNF12, LOC100288560, KRT39, DIAPH3, DCLRE1A, ADCY7, TOP1, GTF3C3, NOX4, EEF1A1P32, TMEM167A, TIAL1, MED17, HNRNPA1P35, ZNF571, FMR1, PRPF38B,
SETD7, CINP, CCDC18, EPB41L5, TOGARAM1, UHMK1, OTUD3, PNISR, TMEM245, GUCY1B2, ZNF660, UBR5, KDM6A, SNHG1, MTERF3, SCIMP, LOC100131482, SCARNA17, CBX3, LSM6, TNFSF18, DEPDC1B, H2BC4, PARP11, PIK3C3,
PARL, ATP6V1G1, C4orf50, WDFY2, METAP2, MRPL13, CHPF, INTS2, OGA, PHF14, ELAVL2, METTL14, CHCHD3, PEX12, TIFA, CRBN, RBBP8, CTAGE1, LOC388849, ARF6, CMC1, SSR3, ZNF140, YEATS4, TEX30,
XPOT, H4C4, OR5B17, CUL4B, C8orf88, MPPED2, PCDHGB6, HMGB3P30, ITGAV, RAB4A, STK38, BEND7, RAP1A, KCTD9, WDR36, UGGT2, UBE2T, ETFA, UGT2B17, CHD2, NUP155, RO60, SRRM1, H2AZ2, ZDHHC19,
OSTCP1, SETSIP, E2F3, LINC00598, COPB1, CTR9, CD48, CNTLN, ZNF431, BRD7P3, TCFL5, DDX52, DCAF13, HNRNPA1P12, H3P6, CCDC77, LOC284441, TMA16, SEC22A, RUMY4, LINC01249, SLC35B3, THOC1, TTK, PAPOLA,
AKAP11, FUNDC1, WDHD1, TMIGD2, SARNP, PSMA3, RASGEF1B, ZNF557, EEF1AKMT2, C15orf40, MED28, NXPE1, HSPA14, PIK3CA, FAS, C7orf33, SLC26A10P, CXCR2, XPO4, OPN3, ATAD2, CCDC50, GGCT, ETNK1, ABHD13,
LUC7L3, GOLGA8EP, NSA2, MON2, CCDC14, PRPF40A, SMARCA5, PAG1, PUS10, DCUN1D5, RECK, MCM9, CBY2, FGD2, VEZT, CELF2, UBE2NL, AANAT, ZNF225, RAB27A, RPS20, PIN4, ZNF808, HSPA4, POLR2B,
CHCT1, TIGD6, ZNF606, BTF3L4, MACROH2A1, CEP76, APPL2, SYNCRIP, STK3, XPO1, TMSB4X, GPR32, PIK3C2A, BMS1P1, BUB1B, NAT1, KIF20B, ALG5, CHRNA5, MGC72080, TXLNA, ZC3H12C, LOC441455, RBPJ, ZNF337,
CCDC152, DDX6, CCT8, CEP192, GTF2A2, ICE2, TAAR2, ANAPC4, SPATA25, UNC5D, TPPP2, IFTAP, LOC642943, FCGBP, PHF5A, TIMM21, AIMP1, TRPM7, CEP20, TMX3, WNT9A, PLGRKT, CHRND, HADHA, RGS1,
TMEM33, PDCD10, COMMD10, LOC100127886, ISY1, BGN, JPH1, ZSCAN16, TREML1, BEND3P3, TMX1, XRN1, MTMR3, CKS1BP6, PYROXD1, DBF4, COA1, HMGN1, BTN2A1, TMSB15B, CASP3, PIGM, LOC90834, H3C6, SGO1,
GEMIN2, CCDC28A, ZBTB10, SGTB, H2AC8, SMNDC1, MRPL50, BCCIP, MRPL39, FRMD6, AUTS2, LOC392352, MRPL9, RASSF3, ZNF718, PARPBP, MAPKAPK3, H3C7, MYO6, MOSPD2, H1-5, C5, ERH, VRK1, H2BC14,
KRTAP5-4, MTFR1, GEN1, SSC5D, CES1, GUSBP3, NKTR, H2AC13, IFNGR1, CLPX, RMI2, ZNF320, RAB3GAP2, PCNP, PCNA, NXT2, GMCL1, SLC39A6, CSTF1, CDK6, CAAP1, TRAPPC6B, WFDC21P, H3C4, ERMP1,
H2AC4, EPS8L3, CDC23, TTC16, APOC4, SPDYE1, NUP43, GTF2H3, PANX1, CENPE, RSBN1, TADA1, LOC729603, ZNF347, CNR1, PPP6R3, SLC35F5, BMI1, THAP5, PPIL4, ATAD5, MAP3K7, TRIM24, CNTRL, THAP10,
SNRPF, SDHAF3, URB2, H3C10, LINC02249, SHCBP1, SNRPG, TYMSOS, ZNF257, IGF2BP3, HIKESHI, MCM8, GMNN, CEP55, RAB8B, SPAG9, HNMT, POLR1A, BMP10, HNRNPU, ZNF292, ZBTB14, USP16, PLAG1, ZNF280D,
LOC646870, KIF27, E2F2, MCCC2, USP13, CAB39, MBNL3, NUP160, ATP6V0A2, MBTD1, ANGEL2, FAM114A2, HAUS6, DDX50, UTP15, RFPL4A, ZFP62, SRSF10, H3C12, DLD, OR1I1, UBA6, ZNF611, SEC11A, SELENOT,
ZMAT1, ZNF510, ZNF519, ZNF805, FANCF, LRRCC1, USP30-AS1, LINC00661, SLCO4C1, SDCCAG8, CENPQ, KCNH8, TRIM50, UPB1, COA5, RTKN2, MARCKS, C12orf60, RBBP9, SNAP23, GLCE, ZC3H11A, GDAP2, TMPO, NHLRC3,
RCOR1, TRIAP1, WDR12, RBM34, NEK7, NDUFB5, OR2F1, CENPN, ING1, SUV39H2, DDX60, SMC4, CCDC141, H4C5, CDK1, FANCD2, RHOBTB3, NIPBL, SCML2, NCK1, LYSMD3, DEPDC1, CLEC4A, DEFB128, H2BC15,
DDX20, SFXN1, FAM225B, OR8H1, ZNF383, KDM3A, ZNF614, FEN1, WDFY3-AS2, BBX, EPG5, IPPK, H2BC3, SFT2D2, MTBP, EXOSC9, DPEP3, CKS2, ACSM3, TMEM237, RAD51AP1, XRCC4, ATAD2B, ZNF155, UBE2J1,
H4C7, ABHD3, TOPORS, CLDN17, PPP2R1B, MMS22L, METTL4, SMURF2, DMAC2L, VPS54, CSE1L, FANCM, ARRDC3, NAA16, PHF20L1, ZNF419, H2AC16, TNFRSF8, SLC22A7, ZNF560, HNRNPA1, GCA, PRKCQ-AS1, SLC30A6, ADSL,
ASPM, MEX3C, ZSCAN10, PDE7A, GTF2E1, CLEC7A, MMP9, FABP5, H2BC26, SMIM20, H2AZ1, PCLAF, EED, CORO1C, GLO1, LNPEP, ZNF518B, DNAAF2, POC5, RBM7, ACVR2B, ADK, FBXO8, CPNE3, HACE1,
H2BC10, NKX6-3, FIGLA, FXR1, LOC283683, NIFK, SERPINB7, FOCAD, TFDP1, PEX13, SMAD4, ZNF304, PNRC2, ZNF680, PDE3B, STARD7, ENY2, WBP4, SLC22A13, ZNF24, TIMM10B, ARFIP1, SMCHD1, OR2Z1, OR13C8,
CEP97, SP3, HMGB3P27, RABL3, KLHL24, CKLF, ANLN, DBR1, SERTAD4, HCP5B, FANCB, H4C6, GPATCH2L, TMEM168, LOC643387, SWI5, LOC284926, HMGB3P22, CD1C, MFSD11, CAMSAP1, NUF2, MIR924HG, ARL5A, RBM48,
MFN1, C18ORF21, NFYC-AS1, LRRC71, PDCL3, PSMB9, NEUROG2, TMEM14C, SENP1, GOLGA8O, RBM26, KRTAP9-2, ACOT9, ASB3, TMEM39A, MSH2, CHAT, BRIX1, ZNF564, CHD7, RPS3A, PRIM2, FABP5P3, PAEP, UBE2E1,
LOC440173, RPA4, NUDCD2, PCDHB15, ANP32E, LINC01560, EPC2, ZFP1, BCL2A1, HAUS8, PTX3, LY6G6D, NEIL3, MIMS1, CHIT1, OR2A9P, ARMC1, CCDC102B, TIMELESS, PTGES3, IKBKE, CDCA7, AGPAT4-IT1, ZXDB, LOC100133131,
PSMC6, ETAA1, RASGRP1, LOC100129478, LMX1B, MOB1A, ROBO2, MRGPRX4, RBM39, PTPRC, GFM1, DHFR2, ZSCAN31, ZNF322P1, HNRNPA1P33, KRTAP19-1, BOD1, MFSD1, H1-3, PABIR3, GYS2, H2AC6, ZMYM1, CHCHD7, LARP7,
FOXG1, BRWD1, PBK, BKGD, E2F7, ERP27, RBM27, IREB2, RAB12, B4GALT4, MTRES1, MMUT, MIR9-3HG, SMARCE1, LIMS1, DSCC1, RRM1, PPP4R3A, SNAPC1, E2F6, SCP2D1-AS1, MTMR6, LOC286359, WEE1, ITGB1,
TEX101, TRIP13, OR2C1, H4C13, PRKD3, FZD3, ZFP57, ZNF562, DCTN4, KRTAP19-4, CUTALP, OR52B4, C2CD5, ERBIN, PCMT1, TPRKB, CEBPZ, WDR26, ZNF212, LINC02901, HMGB3P24, MND1, NSMAF, CEP128, OR52A1,
H4C9, OTULIN, NOC3L, SPPL2A, IPO8, CD5L, MSH5, PSMA8, PHF6, AFG2A, RFFL, SET, UHRF1, H2BC9, SLU7, STAG2, ST8SIA4, LSM1, SDCBP, ZNF516, IGF2BP1, ALG14, H2BC17, RNF20, OPN1LW,
FGF14-AS2, CA12, ZFAND5, FAM133B, BTBD19, NEUROD4, FDX1, UQCRBP1, ANTXR2, CCNA2, MELK, NECTIN4, FAM111A, LINC01089, RBM3, ANKHD1, EYA3, LOC646999, ARL5B, MCM10, SKA3, LBR, NDUFS4, ASPDH, NUP35,
FZD6, RAD51C, PRIMPOL, GEMIN6, OR10A4, CRYZL1, AKAIN1, MAPK8, ZNF37A, USP12, HMGB2, OR1D5, TRMT5, H4C14, CLP1, CREBZF, RACGAP1, RPP30, SPDL1, TRA2B, H2BC8, SMAD5, FAIM, PPWD1, EFNB2,
AHSA2P, ZNF586, DRG1, MTCP1, KCNH1, SUGT1P1, LOC389765, SMAD9, DEFB115, H2AC17, PPP2R5C, DDIAS, THUMPD2, MUC1, POGLUT2, HMGN2P15, CMPK1, SMYD4, LSM14A, MALAT1, MSI1, GUSBP1, KIF18A, NADK2, MYL2,
RESF1, SNRPA1, RPS7, SCML1, H2BC6, NEK9, PDCL, RAD54B, RNF103, BNIP2, INTS8, SAP30, HBS1L, HPS5, LIN28A, H2BC5, SORBS2, BTG3, FAM187B, ERGIC2, HPS4, NUP37, ITGA2, MDFI, ZMYM5,
CNIH1, RASA4CP, WAC, HIBCH, COL11A2, H2BC7, NPHP3, H2AC12, ZNF709, EIF1AY, FLJ44635, ZFAND1, ABCB11, PRIM1, MARCHF7, VIRMA, ADORA2A-AS1, DHX15, VPS37A, API5, CENPH, MRPL11, NEK4, TMEM253, TBL1XR1,
NAA50, ANP32A-IT1, PRKX, POLI, LARP4, DIAPH2, C19orf18, POGLUT1, ZIK1, NR0B2, SNRNP27, LMNB1, GINS3, NEDD1, RPA3, KNL1, BAG5, PJVK, FMNL2, FUBP3, H3C2, SRSF11, CDON, GTPBP8, MRPL19,
CMTR2, SGO2, INSIG1, ZKSCAN3, HCCS, DRC8, NLRP5, HPS3, MRPL1, BORA, GMPS, RPL22L1, CRNKL1, TCERG1, EXOSC7, SNX24, LGALS3, CLIC4, BTF3, PEX2, ESCO1, FBXO5, LINC00687, IRS1, RBMXL1,
GNS, SDHD, MS4A1, SMARCC1, RFC5, SERP1, APEX1, GPANK1, NIP7, ADGRA3, KRTAP9-4, LOC344382, ESCO2, SEC24A, E2F8, UBA5, ANGPTL1, AGA, WNT3A, CLVS2, HSPA13, SLC45A2, RDH14, TMEM18, GABPB1,
CD2AP, CCT6A, POLK, H2BC13, CLRN3, ZNF485, PRDX1, CWF19L2, PSMD6, TUBD1, BRD7, CBFA2T2, DNAJC1, KLHL28, MRGBP, CYP1A2, DLL1, SIGLEC7, CATSPER3, LINC00052, PHLDA1, BRAF, TOMM5, MEIS2, PHKB,
OR52E2, VTI1A, SPANXA2-OT1, CLK4, GSTCD, CENPK, CHMP1B, TEFM, H2AB1, WASH7P, SEPHS1P4, SEPHS1, HELQ, IFT88, ZNF84, PSORS1C1, CENPL, RBM18, SKP2, TTF2, BLNK, ACSM5, CENPW, LDLRAD3, C19orf38,
LONRF1, ZNF816, RBAK, TCEAL9, CIP2A, TOP1P2, PHF21B, SPCS3, PRC1, PLVAP, SLC24A5, KBTBD12, COX15, GPSM2, ADGRE3, RAB5IF, PCGF6, LOC440180, G3BP1, WASHC4, TRDMT1, TMED5, ZW10, STMP1, DDX3X,
NDUFA6, DSN1, TNFSF13, MIR100HG, PELI2, SLCO5A1, ZMYM2, OR2G6, TMPRSS5, CCAR1, AASS, H2AC19, G2E3, ZNF792, DNAJC15, ZNF407, CHMP3, SPG21, MANEA, GAFA3, ASB1, CFHR1, KRTAP19-6, PHTF1, SERF1B,
ZNF616, DCAF10, ARHGAP12, DEK, CD59, FBXO43, TMEM131L, ROCK1, CCNE2, URI1, LAPTM4A, H2AC21, DNAJB9, POP4, FBXO40, ZNF644, TMEM97, PRTFDC1, ZNF626, HGD, OR6M1, CTSE, LOC649330, EXTL2, NNMT,
KNTC1, PHAX, PEX3, CXCR1, VEGFA, CDC6, LDHC, LTB, H2AC15, ARL13B, LOC728533, PLEKHG4B, CCDC66, H1-8, NCAPG, ALKBH1, RNF2, DTX3L, BMF, CCR3, AZI2, RPL31, WDR53, PRMT3, MYCBP,
PNN, SPANXN5, USP27X-DT, MKRN3, FOXN4, H2AB2, NECAP2, TYMP, ZBTB1, TPT1P9, E2F5, CELSR1, GALNT4, MTRF1L, ZNG1F, APCDD1L, LTBP1, ARHGAP5, OR52H1, DCLRE1B, P2RX1, IFNA4, VPREB1, NR1D2, CHD1L,
ZNF570, CEP120, AFF4, CDKN3, LAMA1, ANKRD26, NRIP2, TMTC4, ATXN7, TGIF2, ZNF577, TRIM40, TRIM10, TAF11, KRTAP8-1, LINC00977, TEKT4, TMEM98, CDCA8, TRGV5, RIDA, PACC1, RFX3, TIA1, GUSBP2,
SPIN4, NEK2, TLR3, UGT8, NEDD4, THBS1, ATP1A1-AS1, SLF1, RAD23B, RNMT, ABCC2, CDC7, TRIM4, LOC731157, CHEK1, EAF2, OR52W1, FRK, SRGAP3, USP49, LMBRD2, PSMD14, PTAR1, TCF19, ZFP37,
MEGF10, UBXN4, TP53, DDX59, SLC1A2, RBMX, CDC50A, IGFN1, UBXN8, LRIG3, EXOSC8, TMEM140, VTA1, RRM2, CSH2, ZNF439, SPRTN, AMMECR1, TBC1D15, RPS4Y2, SDHC, SAR1A, FAM25C, EIF1AX, MTFR2,
TAS2R14, TRPC5OS, ABCD3, FPGT, VEZF1, H3-4, FAM171B, MGC70870, IKBIP, DLG1, POLA1, ELP2, CPSF3
